# tRNA dimethylallyltransferase activity

Organism: Drosophila melanogaster
Source: Gene Ontology annotations
Aspect: molecular function
Evidence codes: IBA biological aspect of ancestor; IEA electronic annotation; ISS sequence or structural similarity

Catalysis of the reaction: adenosine(37) in tRNA + dimethylallyl diphosphate = N(6)-dimethylallyladenosine(37) in tRNA + diphosphate.

Genes annotated directly (1):
- CG31381 (uncharacterized protein): enables, IEA; ISS; IBA

Identifier: GO:0052381
Synonyms: dimethylallyl-diphosphate:tRNA dimethylallyltransferase activity; tRNA N6-adenosine-37 dimethylallyltransferase activity
Parent terms: is a transferase activity, transferring alkyl or aryl (other than methyl) groups; is a catalytic activity, acting on a tRNA
